GPR45 (Homo sapiens): relations recorded in curated interaction databases

GPR45 interacts with AASS (BioGRID) [PMID 33961781]; ABCA2 (BioGRID) [PMID 33961781]; ABCB7 (BioGRID) [PMID 33961781]; ABCB8 (BioGRID) [PMID 33961781]; ABHD17B (BioGRID) [PMID 33961781]; ABHD17C (BioGRID) [PMID 33961781]; ABHD3 (BioGRID) [PMID 33961781]; ABL1 (IntAct) [PMID 17474147]; ACAD10 (BioGRID) [PMID 33961781]; ACSF2 (BioGRID) [PMID 33961781]; ACSL1 (BioGRID) [PMID 33961781]; ACVR2A (BioGRID) [PMID 33961781]; ADCK1 (BioGRID) [PMID 33961781]; AFG2A (BioGRID) [PMID 33961781]; AFG2B (BioGRID) [PMID 33961781]; AGPAT5 (BioGRID) [PMID 33961781]; ALDH4A1 (BioGRID) [PMID 33961781]; AMFR (BioGRID) [PMID 33961781]; ANAPC7 (BioGRID) [PMID 33961781]; ANKRD28 (BioGRID) [PMID 33961781]; ARFGEF1 (BioGRID) [PMID 33961781]; ARMC6 (BioGRID) [PMID 33961781]; ARVCF (BioGRID) [PMID 33961781]; ATAD1 (BioGRID) [PMID 33961781]; ATL2 (BioGRID) [PMID 33961781].
GPR45 interacts with ATL3 (BioGRID) [PMID 33961781]; ATM (BioGRID) [PMID 33961781]; ATP13A3 (BioGRID) [PMID 33961781]; ATP1A3 (BioGRID) [PMID 33961781]; ATP2A3 (BioGRID) [PMID 33961781]; ATP2B2 (BioGRID) [PMID 33961781]; ATP2C1 (BioGRID) [PMID 33961781]; ATP6AP2 (BioGRID) [PMID 33961781]; ATP6V1H (BioGRID) [PMID 33961781]; ATR (BioGRID) [PMID 33961781]; AUP1 (BioGRID) [PMID 33961781]; BDH1 (BioGRID) [PMID 33961781]; BRAT1 (BioGRID) [PMID 33961781]; BTAF1 (BioGRID) [PMID 33961781]; C2CD2 (BioGRID) [PMID 33961781]; CCDC47 (BioGRID) [PMID 33961781]; CCZ1 (BioGRID) [PMID 33961781]; CCZ1B (BioGRID) [PMID 33961781]; CDIPT (BioGRID) [PMID 33961781]; CDS2 (BioGRID) [PMID 33961781]; CDYL (BioGRID) [PMID 33961781]; CLN6 (BioGRID) [PMID 33961781]; CMTM6 (BioGRID) [PMID 33961781]; CNOT8 (BioGRID) [PMID 33961781]; CNP (BioGRID) [PMID 33961781].
GPR45 interacts with COG1 (BioGRID) [PMID 33961781]; COG2 (BioGRID) [PMID 33961781]; COG3 (BioGRID) [PMID 33961781]; COG4 (BioGRID) [PMID 33961781]; COG8 (BioGRID) [PMID 33961781]; COQ5 (BioGRID) [PMID 33961781]; COQ8A (BioGRID) [PMID 33961781]; COQ8B (BioGRID) [PMID 33961781]; CPT1A (BioGRID) [PMID 33961781]; CRACR2A (BioGRID) [PMID 33961781]; CSE1L (BioGRID) [PMID 33961781]; CTPS2 (BioGRID) [PMID 33961781]; CYBA (BioGRID) [PMID 33961781]; CYP24A1 (BioGRID) [PMID 33961781]; CYP2S1 (BioGRID) [PMID 33961781]; DCK (BioGRID) [PMID 33961781]; DDX19B (BioGRID) [PMID 33961781]; DECR2 (BioGRID) [PMID 33961781]; DGLUCY (BioGRID) [PMID 33961781]; DHCR24 (BioGRID) [PMID 33961781]; DHRS7B (BioGRID) [PMID 33961781]; DMXL2 (BioGRID) [PMID 33961781]; DNAAF5 (BioGRID) [PMID 33961781]; DNAJA4 (BioGRID) [PMID 33961781]; DNAJB14 (BioGRID) [PMID 33961781].
GPR45 interacts with DNAJC16 (BioGRID) [PMID 33961781]; DNM2 (BioGRID) [PMID 33961781]; DNM3 (BioGRID) [PMID 33961781]; DPY19L1 (BioGRID) [PMID 33961781]; DTYMK (BioGRID) [PMID 33961781]; EARS2 (BioGRID) [PMID 33961781]; ECHDC1 (BioGRID) [PMID 33961781]; ECHDC3 (BioGRID) [PMID 33961781]; ECPAS (BioGRID) [PMID 33961781]; EDEM3 (BioGRID) [PMID 33961781]; EFR3A (BioGRID) [PMID 33961781]; EIF2B5 (BioGRID) [PMID 33961781]; EPHX4 (BioGRID) [PMID 33961781]; ERAP1 (BioGRID) [PMID 33961781]; ERGIC2 (BioGRID) [PMID 33961781]; ERGIC3 (BioGRID) [PMID 33961781]; EVI5L (BioGRID) [PMID 33961781]; EXOC2 (BioGRID) [PMID 33961781]; EXOC5 (BioGRID) [PMID 33961781]; EXOC7 (BioGRID) [PMID 33961781]; FAM241B (BioGRID) [PMID 33961781]; FANCA (BioGRID) [PMID 33961781]; FANCD2 (BioGRID) [PMID 33961781]; FASTKD1 (BioGRID) [PMID 33961781]; FASTKD5 (BioGRID) [PMID 33961781].
GPR45 interacts with FBXL12 (BioGRID) [PMID 33961781]; FCSK (BioGRID) [PMID 33961781]; FDFT1 (BioGRID) [PMID 33961781]; FHIP2A (BioGRID) [PMID 33961781]; FIRRM (BioGRID) [PMID 33961781]; FUT11 (BioGRID) [PMID 33961781]; FYN (IntAct) [PMID 17474147]; GBF1 (BioGRID) [PMID 33961781]; GCN1 (BioGRID) [PMID 33961781]; GEMIN4 (BioGRID) [PMID 33961781]; GEMIN6 (BioGRID) [PMID 33961781]; GGCX (BioGRID) [PMID 33961781]; GPAT4 (BioGRID) [PMID 33961781]; GPD1L (BioGRID) [PMID 33961781]; GPRC5C (BioGRID) [PMID 33961781]; GRB2 (IntAct) [PMID 17474147]; GSDME (BioGRID) [PMID 33961781]; GTPBP3 (BioGRID) [PMID 33961781]; GUF1 (BioGRID) [PMID 33961781]; HAX1 (BioGRID) [PMID 33961781]; HDHD5 (BioGRID) [PMID 33961781]; HEATR1 (BioGRID) [PMID 33961781]; HLA-F (BioGRID) [PMID 33961781]; HLTF (BioGRID) [PMID 33961781]; HOOK2 (BioGRID) [PMID 33961781].
GPR45 interacts with HSPA12A (BioGRID) [PMID 33961781]; ICAM1 (BioGRID) [PMID 33961781]; ICMT (BioGRID) [PMID 33961781]; IDH2 (BioGRID) [PMID 33961781]; INTS1 (BioGRID) [PMID 33961781]; INTS2 (BioGRID) [PMID 33961781]; INTS3 (BioGRID) [PMID 33961781]; INTS5 (BioGRID) [PMID 33961781]; IPO11 (BioGRID) [PMID 33961781]; IPO13 (BioGRID) [PMID 33961781]; IPO8 (BioGRID) [PMID 33961781]; IRAK1 (BioGRID) [PMID 33961781]; JAK1 (BioGRID) [PMID 33961781]; KDELR1 (BioGRID) [PMID 33961781]; KDELR3 (BioGRID) [PMID 33961781]; KNTC1 (BioGRID) [PMID 33961781]; L2HGDH (BioGRID) [PMID 33961781]; LARS2 (BioGRID) [PMID 33961781]; LPGAT1 (BioGRID) [PMID 33961781]; LRRC1 (BioGRID) [PMID 33961781]; MAN1B1 (BioGRID) [PMID 33961781]; MAP1S (BioGRID) [PMID 33961781]; MCM3AP (BioGRID) [PMID 33961781]; MDN1 (BioGRID) [PMID 33961781]; METTL13 (BioGRID) [PMID 33961781].
GPR45 interacts with METTL15 (BioGRID) [PMID 33961781]; MMP14 (BioGRID) [PMID 33961781]; MMP15 (BioGRID) [PMID 33961781]; MMS22L (BioGRID) [PMID 33961781]; MON2 (BioGRID) [PMID 33961781]; MROH1 (BioGRID) [PMID 33961781]; MSH6 (BioGRID) [PMID 33961781]; MSI1 (BioGRID) [PMID 33961781]; MSMO1 (BioGRID) [PMID 33961781]; MT-CO1 (BioGRID) [PMID 33961781]; MTOR (BioGRID) [PMID 33961781]; MTX1 (BioGRID) [PMID 33961781]; MYO19 (BioGRID) [PMID 33961781]; MZT2B (BioGRID) [PMID 33961781]; NAV1 (BioGRID) [PMID 33961781]; NBEAL2 (BioGRID) [PMID 33961781]; NCAPD3 (BioGRID) [PMID 33961781]; NCAPG2 (BioGRID) [PMID 33961781]; NCK1 (IntAct) [PMID 17474147]; NDUFA13 (BioGRID) [PMID 33961781]; NDUFS2 (BioGRID) [PMID 33961781]; NDUFS3 (BioGRID) [PMID 33961781]; NFXL1 (BioGRID) [PMID 33961781]; NLRX1 (BioGRID) [PMID 33961781]; NOCT (BioGRID) [PMID 33961781].
GPR45 interacts with NOM1 (BioGRID) [PMID 33961781]; NOMO1 (BioGRID) [PMID 33961781]; NR2F1 (BioGRID) [PMID 33961781]; NTPCR (BioGRID) [PMID 33961781]; NUBPL (BioGRID) [PMID 33961781]; NUP205 (BioGRID) [PMID 33961781]; OCIAD2 (BioGRID) [PMID 33961781]; ODAD2 (BioGRID) [PMID 33961781]; OPA1 (BioGRID) [PMID 33961781]; OTX2 (IntAct/BioGRID) [PMID 32296183]; PBXIP1 (BioGRID) [PMID 33961781]; PDS5A (BioGRID) [PMID 33961781]; PDXDC1 (BioGRID) [PMID 33961781]; PEX1 (BioGRID) [PMID 33961781]; PEX19 (BioGRID) [PMID 33961781]; PEX6 (BioGRID) [PMID 33961781]; PGM3 (BioGRID) [PMID 33961781]; PI4K2B (BioGRID) [PMID 33961781]; PI4KA (BioGRID) [PMID 33961781]; PIGG (BioGRID) [PMID 33961781]; PIGU (BioGRID) [PMID 33961781]; PLAA (BioGRID) [PMID 33961781]; PLEKHB1 (BioGRID) [PMID 33961781]; PLEKHH3 (BioGRID) [PMID 33961781]; POLG (BioGRID) [PMID 33961781].
GPR45 interacts with PPOX (BioGRID) [PMID 33961781]; PPP2R1B (BioGRID) [PMID 33961781]; PPP6R1 (BioGRID) [PMID 33961781]; PPTC7 (BioGRID) [PMID 33961781]; PSEN1 (BioGRID) [PMID 33961781]; PTDSS2 (BioGRID) [PMID 33961781]; PYROXD2 (BioGRID) [PMID 33961781]; RAB18 (BioGRID) [PMID 33961781]; RAB29 (BioGRID) [PMID 33961781]; RAB38 (BioGRID) [PMID 33961781]; RAB3B (BioGRID) [PMID 33961781]; RABL3 (BioGRID) [PMID 33961781]; RARS2 (BioGRID) [PMID 33961781]; RHOT2 (BioGRID) [PMID 33961781]; RIF1 (BioGRID) [PMID 33961781]; RNF213 (BioGRID) [PMID 33961781]; RSAD1 (BioGRID) [PMID 33961781]; RUSF1 (BioGRID) [PMID 33961781]; SAAL1 (BioGRID) [PMID 33961781]; SACM1L (BioGRID) [PMID 33961781]; SAMHD1 (BioGRID) [PMID 33961781]; SAMM50 (BioGRID) [PMID 33961781]; SARDH (BioGRID) [PMID 33961781]; SERAC1 (BioGRID) [PMID 33961781]; SGPL1 (BioGRID) [PMID 33961781].
GPR45 interacts with SIGMAR1 (BioGRID) [PMID 33961781]; SKIC2 (BioGRID) [PMID 33961781]; SKIC3 (BioGRID) [PMID 33961781]; SLC25A19 (BioGRID) [PMID 33961781]; SLC25A29 (BioGRID) [PMID 33961781]; SLC25A4 (BioGRID) [PMID 33961781]; SLC25A40 (BioGRID) [PMID 33961781]; SLC27A2 (BioGRID) [PMID 33961781]; SLC27A3 (BioGRID) [PMID 33961781]; SLC30A7 (BioGRID) [PMID 33961781]; SLC30A9 (BioGRID) [PMID 33961781]; SLC33A1 (BioGRID) [PMID 33961781]; SLC39A10 (BioGRID) [PMID 33961781]; SLC39A3 (BioGRID) [PMID 33961781]; SLC39A4 (BioGRID) [PMID 33961781]; SLC39A6 (BioGRID) [PMID 33961781]; SLC5A3 (BioGRID) [PMID 33961781]; SLC7A1 (BioGRID) [PMID 33961781]; SLC7A6 (BioGRID) [PMID 33961781]; SLFN5 (BioGRID) [PMID 33961781]; SMPD4 (BioGRID) [PMID 33961781]; SPG11 (BioGRID) [PMID 33961781]; SPG7 (BioGRID) [PMID 33961781]; SPPL3 (BioGRID) [PMID 33961781]; STAT1 (BioGRID) [PMID 33961781].
GPR45 interacts with STAT3 (BioGRID) [PMID 33961781]; STK11IP (BioGRID) [PMID 33961781]; STOM (BioGRID) [PMID 33961781]; STX17 (BioGRID) [PMID 33961781]; SUGCT (BioGRID) [PMID 33961781]; SYNGR2 (BioGRID) [PMID 33961781]; SYNJ2BP (BioGRID) [PMID 33961781]; TAF1 (BioGRID) [PMID 33961781]; TAP1 (BioGRID) [PMID 33961781]; TARS2 (BioGRID) [PMID 33961781]; TBC1D15 (BioGRID) [PMID 33961781]; TBC1D8 (BioGRID) [PMID 33961781]; TBC1D9B (BioGRID) [PMID 33961781]; TBRG4 (BioGRID) [PMID 33961781]; TELO2 (BioGRID) [PMID 33961781]; TFB2M (BioGRID) [PMID 33961781]; TGFBR1 (BioGRID) [PMID 33961781]; THADA (BioGRID) [PMID 33961781]; TM9SF1 (BioGRID) [PMID 33961781]; TM9SF4 (BioGRID) [PMID 33961781]; TMED5 (BioGRID) [PMID 33961781]; TMEM161A (BioGRID) [PMID 33961781]; TMEM209 (BioGRID) [PMID 33961781]; TMLHE (BioGRID) [PMID 33961781]; TNPO1 (BioGRID) [PMID 33961781].
GPR45 interacts with TNPO2 (BioGRID) [PMID 33961781]; TNPO3 (BioGRID) [PMID 33961781]; TONSL (BioGRID) [PMID 33961781]; TRUB2 (BioGRID) [PMID 33961781]; TTC8 (BioGRID) [PMID 33961781]; TTI1 (BioGRID) [PMID 33961781]; TTI2 (BioGRID) [PMID 33961781]; TUBA1A (BioGRID) [PMID 33961781]; TUBB (BioGRID) [PMID 33961781]; TUBB8 (BioGRID) [PMID 33961781]; TUBE1 (BioGRID) [PMID 33961781]; TUBGCP2 (BioGRID) [PMID 33961781]; TUBGCP4 (BioGRID) [PMID 33961781]; UBE3C (BioGRID) [PMID 33961781]; UBXN8 (BioGRID) [PMID 33961781]; UCK2 (BioGRID) [PMID 33961781]; UFL1 (BioGRID) [PMID 33961781]; VMP1 (BioGRID) [PMID 33961781]; VPS8 (BioGRID) [PMID 33961781]; VRK2 (BioGRID) [PMID 33961781]; VWA8 (BioGRID) [PMID 33961781]; WDFY3 (BioGRID) [PMID 33961781]; XPO1 (BioGRID) [PMID 33961781]; XPO4 (BioGRID) [PMID 33961781]; XPO5 (BioGRID) [PMID 33961781].
GPR45 interacts with XPO7 (BioGRID) [PMID 33961781]; XRCC3 (BioGRID) [PMID 33961781]; YIPF3 (BioGRID) [PMID 33961781]; ZMYM4 (BioGRID) [PMID 33961781].